HP_OVERGROWTH_OF_EXTERNAL_GENITALIA
Homo sapiens, MSigDB 2026.2.Hs, Human Phenotype Ontology

Overgrowth of external genitalia

Exact source: HP:0003247

Members (5):
CDKN1C IGF2 INSR KCNQ1 KCNQ1OT1
